Gene set: Human papillomavirus 154 E7
Species: Homo sapiens
Database: Enrichr library Virus-Host PPI P-HIPSTer 2020
Set type: human proteins that interact, or are predicted to interact, with a virus or viral protein
Resource: http://phipster.org/

Genes (29):
- AHCY (adenosylhomocysteinase)
- BAG3 (BAG cochaperone 3)
- BRCA1 (BRCA1 DNA repair associated)
- DPPA5 (developmental pluripotency associated 5)
- EGFR (epidermal growth factor receptor)
- ELAVL1 (ELAV like RNA binding protein 1)
- ESR1 (estrogen receptor 1)
- EZR (ezrin)
- FN1 (fibronectin 1)
- GRB2 (growth factor receptor bound protein 2)
- HNRNPK (heterogeneous nuclear ribonucleoprotein K)
- MSN (moesin)
- PCBP1 (poly(rC) binding protein 1)
- PCBP2 (poly(rC) binding protein 2)
- RAD23B (RAD23 nucleotide excision repair protein B)
- RB1 (RB transcriptional corepressor 1)
- RBL1 (RB transcriptional corepressor like 1)
- RBL2 (RB transcriptional corepressor like 2)
- SMAD3 (SMAD family member 3)
- SQSTM1 (sequestosome 1)
- SRC (SRC proto-oncogene, non-receptor tyrosine kinase)
- SRP14 (signal recognition particle 14)
- SUMO1 (small ubiquitin like modifier 1)
- SUMO2 (small ubiquitin like modifier 2)
- TARS1 (threonyl-tRNA synthetase 1)
- UBC (ubiquitin C)
- UBD (ubiquitin like modifier D)
- VARS1 (valyl-tRNA synthetase 1)
- VCAM1 (vascular cell adhesion molecule 1)
